regulation of cytokine production involved in inflammatory response
Macaca mulatta, Gene Ontology annotations

Any process that modulates the frequency, rate or extent of cytokine production involved in inflammatory response.

Identifier: GO:1900015
Parent terms: is a regulation of cytokine production
Regulates: regulates cytokine production involved in inflammatory response
Child terms with annotated genes: negative regulation of cytokine production involved in inflammatory response (22); positive regulation of cytokine production involved in inflammatory response (21)
Aspect: biological process
Evidence codes: IEA electronic annotation; ISS sequence or structural similarity

Genes annotated directly (5):
- MAPK14 (mitogen-activated protein kinase 14): involved in, IEA
- ALOX5 (arachidonate 5-lipoxygenase): involved in, IEA
- TREM2 (triggering receptor expressed on myeloid cells 2): involved in, IEA
- NOS2 (nitric oxide synthase 2): involved in, IEA; ISS
- LEP (leptin): involved in, IEA; ISS

Further genes annotated to more specific terms (42):
- IL17RC (interleukin 17 receptor C)
- CARD9 (caspase recruitment domain family member 9)
- IL17RE (interleukin 17 receptor E)
- CD6 (CD6 molecule)
- NFKBIA (NFKB inhibitor alpha)
- NLRP7 (NLR family pyrin domain containing 7)
- NOD2 (nucleotide binding oligomerization domain containing 2)
- TLR3 (toll like receptor 3)
- NFKB1 (nuclear factor kappa B subunit 1)
- IL17RA (interleukin 17 receptor A)
- PDCD4 (programmed cell death 4)
- IL17D (interleukin 17D)
- ABCD1 (ATP binding cassette subfamily D member 1)
- MACIR (macrophage immunometabolism regulator)
- F2 (coagulation factor II, thrombin)
- PYCARD (PYD and CARD domain containing)
- MYD88 (MYD88 innate immune signal transduction adaptor)
- MEFV (MEFV innate immunity regulator, pyrin)
- TLR4 (toll like receptor 4)
- IKBKB (inhibitor of nuclear factor kappa B kinase subunit beta)
- MAPK9 (mitogen-activated protein kinase 9)
- CHID1 (chitinase domain containing 1)
- HMOX1 (heme oxygenase 1)
- STAT3 (signal transducer and activator of transcription 3)
- RELA (RELA proto-oncogene, NF-kB subunit)
- ZC3H12A (zinc finger CCCH-type containing 12A)
- IL17REL (interleukin 17 receptor E like)
- TICAM1 (TIR domain containing adaptor molecule 1)
- A0A5F8AIA5
- ADCY7 (adenylate cyclase 7)
- HIF1A (hypoxia inducible factor 1 subunit alpha)
- IL6 (interleukin 6)
- ABCD2 (ATP binding cassette subfamily D member 2)
- ZFP36 (ZFP36 ring finger protein)
- IL17RB (interleukin 17 receptor B)
- APPL1 (adaptor protein, phosphotyrosine interacting with PH domain and leucine zipper 1)
- JAK2 (Janus kinase 2)
- APPL2 (adaptor protein, phosphotyrosine interacting with PH domain and leucine zipper 2)
- TLR6 (toll like receptor 6)
- CHRNA7 (cholinergic receptor nicotinic alpha 7 subunit)
- APOD (apolipoprotein D)
- CLEC7A (C-type lectin domain containing 7A)
